# MAFB (human)

Organism: Homo sapiens
Source: Enrichr library TRANSFAC and JASPAR PWMs
Set type: genes with a predicted binding motif of a transcription factor near the promoter
Resource: http://jaspar.genereg.net/html/DOWNLOAD/

Genes (63):
SCEL RNF182 SEL1L2 RNF114 SEPTIN5 FSCN1 GTPBP4 ARL16 ZGLP1 LCP2 ITPKC ADAM17 ASXL1 HTN3 LDLRAD1 CYP2E1 BCAR1 TSPYL2 SH2D4B LGALS7 DNAAF2 RTN4 CEP57 TINAGL1 POLR2G
SFT2D1 ODZ3 MAN1A2 KLHDC4 PEX5 SQLE KRT73 RNF135 EPS15 PDE6B HOXB1 VPS13D KRT16 USP34 CALHM3 FBXO44 ACAD11 COQ8B GPBAR1 ZGRF1 ARMC2 EIF3I CEACAM19 XKRX ZBTB47
SLC25A26 SNX1 APCDD1L HTN1 TNFRSF10A THOC6 CIAO2A LPAR2 ZBTB40 THBD FOXJ3 ROMO1 ACOXL
